microRNA set: somatodendritic compartment
Species: Homo sapiens
Database: miEAA, miRPathDB GO Cellular component mature

microRNAs (13):
hsa-miR-222-3p, hsa-miR-574-5p, hsa-miR-3937, hsa-miR-7704, hsa-miR-4706, hsa-miR-29a-3p, hsa-miR-582-5p, hsa-miR-487b-3p, hsa-miR-1-3p, hsa-miR-744-5p, hsa-miR-9-5p, hsa-miR-487a-3p, hsa-miR-6867-5p
